GO term: ganglioside GT1b binding
Species: Bos taurus
Database: Gene Ontology annotations
Description: Binding to ganglioside GT1b.
Identifier: GO:1905576
Parent terms: is a carboxylic acid binding; is a ganglioside binding
Aspect: molecular function
Evidence codes: IEA electronic annotation

Genes annotated directly (2):
- MAG (myelin associated glycoprotein): enables, IEA
- PSAP (prosaposin): enables, IEA
